male sex determination
Danio rerio, Gene Ontology annotations

The specification of male sex of an individual organism.

Identifier: GO:0030238
Parent terms: is a sex determination; part of multicellular organism development
Child terms with annotated genes: male germ-line sex determination (1)
Aspect: biological process
Evidence codes: IGI genetic interaction; IMP mutant phenotype

Genes annotated directly (2):
- cyp17a1 (cytochrome P450 family 17 subfamily A member 1): acts upstream of or within negative effect, IGI with fshb PMID:30202919; IMP PMID:30202919
- dmrt1 (doublesex and mab-3 related transcription factor 1): acts upstream of or within, IMP PMID:27940159

Further genes annotated to more specific terms (1):
cyp19a1a
